positive regulation of receptor recycling
Homo sapiens, Gene Ontology annotations

Any process that activates or increases the frequency, rate or extent of receptor recycling.

Identifier: GO:0001921
Synonyms: up regulation of receptor recycling; up-regulation of receptor recycling; upregulation of receptor recycling
Parent terms: is a regulation of receptor recycling; is a positive regulation of macromolecule metabolic process; is a positive regulation of signaling
Regulates: positively regulates receptor recycling
Aspect: biological process
Evidence codes: IDA direct assay; IEA electronic annotation; IMP mutant phenotype; ISS sequence or structural similarity

Genes annotated directly (10):
- ANXA2 (annexin A2): involved in, IDA (regulates transport of LDLR; part of negative regulation of low-density lipoprotein particle receptor catabolic process; part of positive regulation of low-density lipoprotein particle clearance; part of positive regulation of receptor-mediated endocytosis involved in cholesterol transport) PMID:22848640; IEA
- ECE1 (endothelin converting enzyme 1): involved in, IMP PMID:18039931
- INPP5F (inositol polyphosphate-5-phosphatase F): involved in, IDA PMID:25869669; IEA
- NSF (N-ethylmaleimide sensitive factor, vesicle fusing ATPase): involved in, IDA PMID:15613468
- POPDC1 (popeye domain cAMP effector 1): involved in, ISS; IEA
- RAB29 (RAB29, member RAS oncogene family): involved in, IMP (has input T cell receptor complex; occurs in T cell; causally upstream of positive regulation of T cell receptor signaling pathway; has input CXCR4; occurs in T cell) PMID:26021297
- RAMP3 (receptor activity modifying protein 3): involved in, IDA PMID:15613468
- SCRIB (scribble planar cell polarity protein): involved in, IMP PMID:15775968
- SNCA (synuclein alpha): involved in, IDA PMID:18980610
- VAMP3 (vesicle associated membrane protein 3): involved in, ISS

Genes annotated directly: involved in, IEA (4):
EPS15, PSEN1, NSG1, ARAP1

Complexes and other annotated entities (1):
- ANXA2-PCSK9 complex: involved in, IDA (regulates transport of LDLR; part of negative regulation of low-density lipoprotein particle receptor catabolic process; part of positive regulation of low-density lipoprotein particle clearance; part of positive regulation of receptor-mediated endocytosis involved in cholesterol transport) PMID:22848640
